Organism: Homo sapiens
Source: Probes & Drugs

Targets (10):
- CHRM5 (cholinergic receptor muscarinic 5): antagonist; biochemical pActivity 8.2
- CHRM4 (cholinergic receptor muscarinic 4): antagonist; biochemical pActivity 8.62; cellular pActivity 7.49
- PTGS1 (prostaglandin-endoperoxide synthase 1): biochemical pActivity 5.36
- CHRM3 (cholinergic receptor muscarinic 3): antagonist; biochemical pActivity 8.41; cellular pActivity 8.22
- PTGS2 (prostaglandin-endoperoxide synthase 2): biochemical pActivity 4.85
- KCNH2 (potassium voltage-gated channel subfamily H member 2): biochemical pActivity 5.13
- HRH3 (histamine receptor H3): biochemical pActivity 4.72
- CHRM2 (cholinergic receptor muscarinic 2): antagonist; biochemical pActivity 8.2; cellular pActivity 7.19
- CHRM1 (cholinergic receptor muscarinic 1): antagonist; biochemical pActivity 9.32; cellular pActivity 8.43; drug target
- HRH1 (histamine receptor H1): biochemical pActivity 4.62

Compound: BIPERIDEN
